Organism: Homo sapiens
Source: DisGeNET, all sources
Class: Disease or Syndrome

Score below 0.1, mostly text-mined (6):
CGA, CGB3, HTC2, TSHR, CGB5, CGB8

Disease: Thyrotoxicosis in pregnancy
UMLS: C0342138
